Organism: Mus musculus
Source: Gene Ontology annotations
Aspect: molecular function
Evidence codes: IEA electronic annotation; ISO sequence orthology

Genes annotated directly (3):
- Bak1 (BCL2-antagonist/killer 1): enables, ISO; IEA
- Bok (BCL2-related ovarian killer): enables, ISO; IEA
- Mcl1 (myeloid cell leukemia sequence 1): enables, ISO; IEA

Genes annotated directly: enables, ISO (9):
Bax, Bcl2a1d, Bcl2l1, Bcl2a1b, Bcl2a1a, Bik, Bcl2a1c, Bcl2, Bcl2l2

Further genes annotated to more specific terms (6):
Dnm1l Igtp Irgm1 Irgm2 Pxn Rack1

GO term: BH domain binding
Binding to a Bcl-2 homology (BH) protein domain. Bcl-2-related proteins share homology in one to four conserved regions designated the Bcl-2 homology (BH) domains BH1, BH2, BH3 and BH4. These domains contribute at multiple levels to the function of these proteins in cell death and survival. Anti-apoptotic members of the Bcl-2 family have four BH domains (BH1-BH4). Pro-apoptotic members have fewer BH domains.
Identifier: GO:0051400
Synonyms: Bcl-2 homology domain binding
Parent terms: is a protein domain specific binding
Child terms with annotated genes: BH2 domain binding (1); BH3 domain binding (8); BH4 domain binding (1)
